Organism: Xenopus tropicalis
Source: Gene Ontology annotations
Aspect: molecular function
Evidence codes: IEA electronic annotation

Genes annotated directly (1):
- d2hgdh: enables, IEA

GO term: (R)-2-hydroxyglutarate dehydrogenase activity
Catalysis of the reaction: (R)-2-hydroxyglutarate + acceptor = 2-oxoglutarate + reduced acceptor.
Identifier: GO:0051990
Synonyms: D-2-hydroxyglutarate dehydrogenase activity
Parent terms: is a oxidoreductase activity, acting on CH-OH group of donors
